Drugs and their targets in the Therapeutic Target Database (DSigDB)
Organism: Homo sapiens
Each line gives the genes, then the name.

inhibitor of GRIN2B, GRIN1, GRIN2A -> 7-chloro-3-nitro-3,4-dihydro-1H-quinolin-2-one
inhibitor of GRIN2B, GRIN1, GRIN2A -> CHEMBL334003
inhibitor of GRIN2B, GRIN1, GRIN2A -> Gly-Pip-Glu
antagonist of GRIN2B, GRIN2A -> TENOCYCLIDINE
inhibitor of GRIN2B, KCNH2 -> CHEMBL48029
inhibitor of GRM1 -> CHEMBL554700
inhibitor of GRM1 -> CHEMBL253348
inhibitor of GRM1 -> VU0080241
inhibitor of GRM1 -> (S)-MCPG
inhibitor of GRM1 -> MPEP
inhibitor of GRM1 -> N-(2-phenylethyl)-2-quinoxalinecarboxamide
inhibitor of GRM1 -> CHEMBL513012
inhibitor of GRM1 -> CHEMBL572128
inhibitor of GRM1 -> CHEMBL399161
inhibitor of GRM1 -> CHEMBL241699
inhibitor of GRM1 -> 4-(cyclohexyloxy)quinazoline
inhibitor of GRM1 -> NPS 2390
inhibitor of GRM1 -> CHEMBL471242
inhibitor of GRM1 -> N-cyclohexylquinolin-4-amine
inhibitor of GRM1 -> CHEMBL246026
inhibitor of GRM1 -> CHEMBL253347
inhibitor of GRM1 -> (3,4-dimethylphenyl)(4-phenoxyphenyl)methanone
inhibitor of GRM1 -> 6-bromo-N-(3-chlorophenyl)quinazolin-4-amine
inhibitor of GRM1 -> CHEMBL470205
inhibitor of GRM1 -> JNJ-16259685
agonist of GRM2 -> ACMC-20n5ad
inhibitor of GRM3, GRM2; antagonist of GRM2 -> LY-341495
agonist of GRM2 -> (2R,4R)-4-aminopyrrolidine-2,4-dicarboxylic acid
antagonist of GRM5, FPR1; drug s of GRM5, GRM3; agonist of GRM3 -> rebamipide
agonist of GRM3; drug s of GRM3 -> LY404039
agonist of GRM3; inhibitor of GRM3, GRM2; drug s of GRM3 -> LY 314582
inhibitor of GRM3, GRM2 -> LY 379268
agonist of GRM3, GRM2; drug s of GRM3, GRM2 -> DCL001112
inhibitor of GRM3, GRM2 -> CHEMBL8839
drug s of GRM3, GRM2 -> CHEMBL186453
inhibitor of GRM4 -> CHEMBL442076
inhibitor of GRM5 -> CHEMBL1209202
antagonist of GRM5; drug s of GRM5 -> CHEMBL187941
inhibitor of GRM5 -> CHEMBL1081540
inhibitor of GRM5 -> SIB-1757
